Organism: Mus musculus
Source: Mouse Genome Informatics, Mammalian Phenotype annotations of single-gene genotypes

Genes whose perturbation gives this phenotype (18):
- Dock7 (dedicator of cytokinesis 7): Dock7<mnlt>/Dock7<mnlt> PMID:19202056
- Fscn1 (fascin actin-bundling protein 1): Fscn1<Gt(OST124903)Lex>/Fscn1<Gt(OST124903)Lex> PMID:23633513
- Gena160: Gena160/Gena160<+>
- Hcfc1 (host cell factor C1): Hcfc1<em1Poche>/Y PMID:35013307
- Mut1305: Mut1305/Mut1305<+>
- Mut1488: Mut1488/Mut1488<+>
- Mut495: Mut495/Mut495<+>
- Q (quinky): Q/Q<+>
- Rgsc1520: Rgsc1520/Rgsc1520<+>
- Rgsc269: Rgsc269/Rgsc269<+>
- Rgsc394: Rgsc394/Rgsc394<+>
- Rgsc398: Rgsc398/Rgsc398<+>
- Rgsc510: Rgsc510/Rgsc510<+>
- Rgsc662: Rgsc662/Rgsc662<+>
- Rgsc713: Rgsc713/Rgsc713<+>
- Rgsc755: Rgsc755/Rgsc755<+>
- Rgsc767: Rgsc767/Rgsc767<+>
- Whto (white toes): Whto/Whto<+> PMID:10932191

Phenotype: decreased digit pigmentation
visually detectable dilution of pigment present on the finger or toe surface
Identifier: MP:0030930
Synonyms: digit hypopigmentation; finger hypopigmentation; hypopigmented digits; hypopigmented toes; reduced digit pigmentation; toe hypopigmentation
Parent terms: is a abnormal digit pigmentation; is a decreased skin pigmentation
